Disease: Nonprogressive Heart Block
Species: Homo sapiens
Database: Rat Genome Database disease ontology annotations
Identifier: DOID:9003450
Parent terms: is a Heart Block
Evidence codes: IAGP association of genotype and phenotype

Genes annotated directly (1):
- SCN5A (sodium voltage-gated channel alpha subunit 5): IAGP from ClinVar
